Organism: Homo sapiens
Source: Probes & Drugs

Targets (26):
- AAK1 (AP2 associated kinase 1): inhibitor; biochemical pActivity 5.72
- BRAF (B-Raf proto-oncogene, serine/threonine kinase): inhibitor; biochemical pActivity 5.63
- CDK17 (cyclin dependent kinase 17): inhibitor; biochemical pActivity 5.76
- CDK2 (cyclin dependent kinase 2): inhibitor; biochemical pActivity 5.81
- CDK7 (cyclin dependent kinase 7): inhibitor; biochemical pActivity 6.02
- CHEK1 (checkpoint kinase 1): inhibitor; biochemical pActivity 6.12
- EPHA4 (EPH receptor A4): inhibitor; biochemical pActivity 5.78
- EPHB2 (EPH receptor B2): inhibitor; biochemical pActivity 5.82
- EPHB4 (EPH receptor B4): inhibitor; biochemical pActivity 6.01
- ERCC2 (ERCC excision repair 2, TFIIH core complex helicase subunit): inhibitor; biochemical pActivity 6.01
- FER (FER tyrosine kinase): inhibitor; biochemical pActivity 6.03
- GAK (cyclin G associated kinase): inhibitor; biochemical pActivity 6.02
- GSK3A (glycogen synthase kinase 3 alpha): inhibitor; biochemical pActivity 6.77
- GSK3B (glycogen synthase kinase 3 beta): inhibitor; biochemical pActivity 6.84
- PKN1 (protein kinase N1): inhibitor; biochemical pActivity 5.78
- PRKACA (protein kinase cAMP-activated catalytic subunit alpha): biochemical pActivity 5.32
- PRKAG1 (protein kinase AMP-activated non-catalytic subunit gamma 1): inhibitor; biochemical pActivity 5.87
- PRKCA (protein kinase C alpha): inhibitor; biochemical pActivity 7.95
- PRKCB (protein kinase C beta): inhibitor; biochemical pActivity 7.54
- PRKCD (protein kinase C delta): inhibitor; biochemical pActivity 7.31
- PRKCQ (protein kinase C theta): inhibitor; biochemical pActivity 7.21
- PTK2B (protein tyrosine kinase 2 beta): inhibitor; biochemical pActivity 6.07
- RPS6KA3 (ribosomal protein S6 kinase A3): inhibitor; biochemical pActivity 5.79
- RPS6KA6 (ribosomal protein S6 kinase A6): inhibitor; biochemical pActivity 7.01
- RPS6KB1 (ribosomal protein S6 kinase B1): inhibitor; biochemical pActivity 6.22
- TNK2 (tyrosine kinase non receptor 2): inhibitor; biochemical pActivity 6.15

Compound: RO0318676-000
